# ZNF529 (zinc finger protein 529)

Organism: Homo sapiens
Source: ChEA3 tissue library, all tissues
Content: genes co-expressed with the factor in samples of this tissue

Co-expressed genes (300):
TRPM7, AC013429.4, CTD-2552B11.3, SENP6, RP13-401N8.3, KBTBD6, ZNF26, C2orf92, RP11-374M1.9, ZNF639, ZNF382, RP11-438P9.1, SUB1P4, TMED8, ZNF891, MTX3, RP11-307A17.2, SCGB2B2, OLA1P3, PYCR3, ZNF793, SETDB2, RP5-1000K24.2, SUPT7L, C4orf36,
LHFPL5, SCYL2, TSLIG3C, RGPD5, IZUMO2, SCAF11, ZNF347, RAD9B, IL12A, RP11-286N22.8, TCF23, ZBTB8B, ZNF506, ZNF426, ZNF37BP, FLACC1, ZNF470, MCF2L2, AC019129.1, ACBD7, HMGN1P10, RP11-74M13.4, ZNF667, EVPLL, RP11-551L14.4,
ASPA, HTN1, RP11-455G16.1, ZNF713, AC156455.2, ZNF568, SPATA6L, PCDHA4, TOGARAM2, OPHN1, WTIP, SAG, ORC4, PPP1R3D, ACOXL, FAM221A, AP002962.1, PLA2G4C, F2RL3, FAM227A, INTU, RPS6KA5, OR7D2, RRP15, PXYLP1,
TRAPPC2, ZNF419, CYB5R5, AP4S1, TIGD1, ZNF70, ASB3, TMEM213, ZBTB25, CFAP69, RPS3AP30, LRRC57, IRAK1BP1, ZNF292, CCDC122, BCAS4, RP11-153I24.5, SLC35E3, MTND4P30, DYNAP, YWHAQP5, SLC9A4, TRIM73, TMEM212, CERKL,
CABP4, OPRD1, HELB, RPS4XP10, ZNF791, ZNF773, SSBP2, AC107081.1, ATXN1, DMC1, FOXL2NB, ANKLE1, ZNF383, CATSPER2, ZNF850, C2orf81, POU5F2, GALR1, FAAP24, PDE6A, ZNF445, FAM228B, AKT3, ADGRD2, RP11-203I2.2,
HERC2P5, MPV17L, HERC2P8, BCLAF3, C12orf76, CLN5, FBXO48, CFAP92, AC005086.3, CCDC169, CCDC30, WDPCP, GTF2IP7, SLC14A2, GTF2IRD2, AGO3, KCNV1, ODAPH, ZNF280D, RPAP2, PDZD7, HTR3B, C5AR2, LRIG2, KCNJ5,
KB-1980E6.2, ACOT11, GLIPR1L2, TMEM266, ZNF716, C1orf167, INO80C, POLN, CTC-281F24.3, MBD5, ZNF286A, KCTD19, ZNF714, TSPAN10, ZC3H11D, ZNF527, MIPOL1, ZNF124, ZBTB8A, CFL1P1, TCAF2, ZKSCAN3, ZNF674, ZNF774, MORN3,
DMAC2L, EYS, LDHAL6CP, CATSPERB, GLB1L3, ZSCAN30, CSPG4P12, AP006285.1, AP006285.2, ZNF670-ZNF695, AC016712.1, CA5A, RP11-646I6.3, EFCAB3, PKD1L2, TBC1D32, CATSPERG, HINFP, EFCAB12, ZNF708, NUGGC, ABCA9, PACRGL, ODF2L, CHST12,
ZNF154, ZNF283, RP11-484L7.2, FGF13, MGAT4C, CCDC38, KCNE4, ZNF19, AL023806.1, FRK, CRYZL1, ZNF557, XPNPEP3, KCNMB1, CFAP97D1, MYCBPAP, SCART1, ZNF788P, SRD5A1, IGHVII-20-3, MYNN, RNFT2, AC024560.3, ZNF556, RUFY2,
UGGT2, ZNF8, ZFP14, FER, LRRTM4, EFCAB6, ZNF549, DBR1, CCDC125, CRYBB2P1, HTN3, IGFL4, PPP5D1P, ZNF483, LYRM7, RAD51D, ZNF439, ASB18, RP3-499B10.3, WSB1, ZNF543, CTD-2514C3.1, APOL4, ATOSA, NMNAT1,
ZNF675, CYB5R4, STRC, LINC02898, KPNA5, RPL10AP3, NAPG, GNRHR2, CLCN1, FBXO36, BNIP3P28, PGBD4, RP11-586D19.1, SHISA9, STMND1, GPALPP1, CDKL5, NXNL2, AKR1B15, HNRNPA1P54, SPRED3, FAM241A, ADAMTSL3, PHIP, ZNF471,
CCNB3P1, WNT9B, WNK3, THAP5, PDCD6IPP2, BMP3, PTGES3L, ATP1A4, ZNF385C, RP11-1016B18.1, RP11-153M7.3, HCAR1, CERS5, ALG11, PCDHB1, ZNF519, ZNF843, N4BP2L2, TTC3, KRTAP9-6, FER1L5, DLEU1, RP11-270M14.1, C15orf40, TMPRSS12
